GO term: L-arginine catabolic process
Species: Candida albicans SC5314
Database: Gene Ontology annotations
Description: The chemical reactions and pathways resulting in the breakdown of L-arginine.
Identifier: GO:0006527
Synonyms: arginine breakdown; arginine catabolism; arginine degradation
Parent terms: is a arginine metabolic process; is a amino acid catabolic process; is a proteinogenic amino acid catabolic process
Aspect: biological process
Evidence codes: IBA biological aspect of ancestor; IEA electronic annotation; IMP mutant phenotype

Genes annotated directly (3):
- ADH1 (Adh1p): acts upstream of or within, IMP PMID:40840579
- CAR1 (arginase): acts upstream of or within, IEA
- CAR2 (ornithine-oxo-acid transaminase): acts upstream of or within, IEA | involved in, IBA
